# regulation of DNA strand elongation

Organism: Homo sapiens
Source: Gene Ontology annotations
Aspect: biological process
Evidence codes: IEA electronic annotation; IMP mutant phenotype

Any process that modulates the rate, frequency or extent of DNA strand elongation. DNA strand elongation is the DNA metabolic process in which an existing DNA strand is extended by activities including the addition of nucleotides to the 3' end of the strand.

Genes annotated directly (16):
- ACTL6A (actin like 6A): involved in, IMP PMID:25016522
- ACTR5 (actin related protein 5): involved in, IMP PMID:25016522
- ACTR8 (actin related protein 8): involved in, IMP PMID:25016522
- INO80 (INO80 complex ATPase subunit): involved in, IMP PMID:25016522
- INO80B (INO80 complex subunit B): involved in, IMP PMID:25016522
- INO80C (INO80 complex subunit C): involved in, IMP PMID:25016522
- INO80D (INO80 complex subunit D): involved in, IMP PMID:25016522
- INO80E (INO80 complex subunit E): involved in, IMP PMID:25016522
- MCRS1 (microspherule protein 1): involved in, IMP PMID:25016522
- NFRKB (nuclear factor related to kappaB binding protein): involved in, IMP PMID:25016522
- NUCKS1 (nuclear casein kinase and cyclin dependent kinase substrate 1): involved in, IMP (part of regulation of DNA replication) PMID:26323318
- RUVBL1 (RuvB like AAA ATPase 1): involved in, IMP PMID:25016522; IEA
- RUVBL2 (RuvB like AAA ATPase 2): involved in, IMP PMID:25016522; IEA
- TFPT (TCF3 fusion partner): involved in, IMP PMID:25016522
- UCHL5 (ubiquitin C-terminal hydrolase L5): involved in, IMP PMID:25016522
- YY1 (YY1 transcription factor): involved in, IMP PMID:25016522

Complexes and other annotated entities (1):
- INO80 chromatin remodeling complex: involved in, IMP PMID:25016522

Further genes annotated to more specific terms (1):
POT1

Identifier: GO:0060382
Parent terms: is a regulation of DNA metabolic process
Regulates: regulates DNA strand elongation
Child terms with annotated genes: positive regulation of DNA strand elongation (1)
